learning or memory
Drosophila melanogaster, Gene Ontology annotations

The acquisition and processing of information and/or the storage and retrieval of this information over time.

Identifier: GO:0007611
Parent terms: is a behavior; is a cognition
Child terms with annotated genes: learning (63); memory (127)
Aspect: biological process
Evidence codes: IEA electronic annotation; IMP mutant phenotype; NAS non-traceable author statement

Genes annotated directly (18):
- 14-3-3zeta (14-3-3zeta): involved in, IMP PMID:11606630
- lilli (lilliputian): involved in, IMP PMID:18310460
- Pp1-87B (Protein phosphatase 1 at 87B): involved in, NAS PMID:11715043
- Sh (Shaker): involved in, NAS PMID:11715043
- Abl (Abl tyrosine kinase): involved in, IMP PMID:1321066
- eag (ether a go-go): involved in, NAS PMID:11715043
- drl (derailed): involved in, IMP PMID:7656987
- Pka-R1 (Protein kinase, cAMP-dependent, regulatory subunit type 1): involved in, IEA
- Appl (beta amyloid protein precursor-like): involved in, IMP PMID:25609621
- Fas2 (Fasciclin 2): involved in, IMP PMID:11440718
- Pkc98E (Protein C kinase 98E): involved in, IEA
- Adf1 (Adh transcription factor 1): involved in, NAS PMID:11715043
- CrebB (Cyclic-AMP response element binding protein B): involved in, NAS PMID:11715043
- Galphas (G protein alpha subunit s): involved in, NAS PMID:11715043
- Orc3 (Origin recognition complex subunit 3): involved in, NAS PMID:11715043
- amn (amnesiac): involved in, IMP PMID:7754370
- CaMKII (Calcium/calmodulin-dependent protein kinase II): involved in, NAS PMID:11715043; IMP PMID:8384859
- rut (rutabaga): involved in, IMP PMID:10706599

Further genes annotated to more specific terms (149):
Su(H), prt, mura, Gclm, Syn, Dop2R, CG1910, N, Inx6, cher, CanA1, ATP6AP2, hop, Nsun2, uex, mil, orb2, sra, pum, Nmdar2, Gld2, w, mld, Nrx-1, vn,
cer, CG4612, Gad1, Rgk1, ebo, mir-980, rsh, me31B, kis, sgg, Oamb, wcy, dnc, Ptp10D, Nipped-B, Gba1b, Mob2, neur, Dop1R1, AGO1, Egfr, Pka-C1, Blos1, Tob, Sap47,
be, Pka-R2, FoxP, S6kII, hiw, DopEcR, AdoR, dome, dbr, klg, Tomosyn, CG5541, scrib, Fmr1, nemy, Socs36E, aru, for, HDAC4, arr, Rbfox1, mGluR, scb, wg, mir-276a,
kra, Scamp, Ank2, osk, armi, gry, simj, trp, wnd, spi, shi, CenG1A, svr, vsg, Hn, Ent2, pxb, drk, aPKC, Stat92E, Dysb, rg, dikar, Tbh, arm,
Btk, 5-HT1A, Nmdar1, stau, Psn, Atx2, bs, chico, Elp1, Elp3, futsch, Inx7, 2mit, Krn, SLC22A, brp, gish, mnb, Ddc, Src64B, CG10375, mbm, Pink1, Phm, BOD1,
MICU1, CASK, PQBP1, G9a, per, Gba1a, upd1, meng, spoon, bsk, pst, ss, Rac1, sick, Nf1, Ube3a, CRMP, fabp, MCU, EcR, Shal, mol, teq, eas
